Organism: Homo sapiens
Source: miEAA, NPInter precursor

microRNAs (1):
hsa-mir-122

microRNA set: RP11-418J17.1
